# HP_HYPOPIGMENTED_MACULE

Organism: Homo sapiens
Source: MSigDB 2026.2.Hs, Human Phenotype Ontology

Hypopigmented macule. A white or lighter patch of skin that may appear anywhere on the body and are caused by decreased skin pigmentation. [PMID:24023426]

Members (23):
ABCB6 ANKLE2 CDKN1B CDKN2B DNAJC21 ENPP1 FANCC GPNMB IFNG KRT14 KRT5 MEN1 NF1 NONO OSBPL2 PLEC POFUT1 POGLUT1 PSENEN SASH1 SPECC1L TSC1 TSC2

Exact source: HP:0020073
